intestine muscularis mucosa
Mus musculus, Alliance of Genome Resources curated wild-type expression

Identifier: EMAPA:35442
Parent terms: part of intestine mucosa
Child terms with annotated genes: small intestine muscularis mucosa (1)
Aspect: anatomical structure

Genes expressed here (2):
- Prkn (parkin RBR E3 ubiquitin protein ligase): (TS24, immunohistochemistry) PMID:11675120
- Tgm2 (transglutaminase 2, C polypeptide): (TS24, immunohistochemistry) PMID:23896968; (TS26, immunohistochemistry) PMID:23896968; 1 more

Further genes annotated to more specific terms (1):
Qsox1
